Organism: Homo sapiens
Source: miEAA, miRWalk GO mature

microRNAs (51):
- hsa-miR-1-3p
- hsa-miR-103a-3p
- hsa-mir-106a
- hsa-mir-106b
- hsa-miR-106b-5p
- hsa-miR-107
- hsa-miR-10a-5p
- hsa-miR-1301-3p
- hsa-miR-132-3p
- hsa-miR-141-3p
- hsa-miR-144-3p
- hsa-miR-15b-5p
- hsa-miR-16-5p
- hsa-miR-17-5p
- hsa-miR-181b-5p
- hsa-miR-186-5p
- hsa-miR-18a-5p
- hsa-miR-192-5p
- hsa-miR-193b-3p
- hsa-miR-19a-3p
- hsa-miR-19b-3p
- hsa-miR-20a-5p
- hsa-miR-21-5p
- hsa-miR-214-3p
- hsa-miR-215-5p
- hsa-miR-216a-5p
- hsa-miR-217-5p
- hsa-miR-22-3p
- hsa-miR-221-3p
- hsa-miR-222-3p
- hsa-miR-23a-3p
- hsa-miR-23b-3p
- hsa-miR-26a-5p
- hsa-miR-26b-5p
- hsa-miR-27a-3p
- hsa-miR-29a-3p
- hsa-miR-29b-3p
- hsa-miR-32-5p
- hsa-miR-324-3p
- hsa-miR-34a-5p
- hsa-miR-365a-3p
- hsa-miR-375-3p
- hsa-miR-425-5p
- hsa-miR-484
- hsa-miR-494-3p
- hsa-miR-519a-3p
- hsa-miR-519c-3p
- hsa-miR-519d-3p
- hsa-miR-744-5p
- hsa-miR-92a-3p
- hsa-miR-93-5p

microRNA set: GO0046855 inositol phosphate dephosphorylation
